# SF3B6

Organism: Homo sapiens
Source: Harmonizome dataset NURSA Protein-Protein Interactions
Set type: interacting protein
Association: protein-protein associations by co-occurrence of proteins in complexes recovered using IP-MS
Measurement: protein complex by immuno-precipitation followed by mass spectrometry

splicing factor 3b, subunit 6, 14kDa. This gene encodes a 14 kDa protein subunit of the splicing factor 3b complex. Splicing factor 3b associates with both the U2 and U11/U12 small nuclear ribonucleoprotein complexes (U2 snRNP) of spliceosomes. This 14 kDa protein interacts directly with subunit 1 of the splicing factor 3b complex. This 14 kDa protein also interacts directly with the adenosine that carries out the first transesterification step of splicing at the pre-mRNA branch site. [provided by RefSeq, Jul 2008] (NCBI Entrez Gene Database, 51639)

Genes (2):
- SF3A3 (splicing factor 3a subunit 3)
- SNRPA1 (small nuclear ribonucleoprotein polypeptide A')

Link: http://www.ncbi.nlm.nih.gov/gene/51639
